# regulation of T cell mediated cytotoxicity (GO:0001914)

Organism: Homo sapiens
Source: miEAA, GO Annotations indirect mature

microRNAs (3):
hsa-miR-10a-5p, hsa-miR-16-5p, hsa-miR-195-5p
